# HEXACHLOROBENZENE

Organism: Homo sapiens
Source: DSigDB
Evidence: text mining of abstracts

Genes named with it (8):
- MAPK3 (mitogen-activated protein kinase 3): PMID 21787832, 21205633, 23462309, 22245120, 23708402
- EGFR (epidermal growth factor receptor): PMID 21205633, 21205633, 23462309, 22245120, 22245120
- DDT (D-dopachrome tautomerase): PMID 20585752, 20719362, 20953782, 20352204, 22910330, 23064422
- HOXD13 (homeobox D13): PMID 23632440, 20227803, 24001686, 21708397, 21919451, 20371150
- KRT6B (keratin 6B): PMID 20297811, 20619517, 20156633, 20464367, 21152602, 20799853
- KRT5 (keratin 5): PMID 20598718, 22020740, 20860975, 23636501, 19350300, 21704375
- PAH (phenylalanine hydroxylase): PMID 21789333, 20821477, 23972908, 20096443, 22421090, 21541848
- IL3 (interleukin 3): PMID 22709690, 23653218, 21931675, 21205633, 23462309
